GO term: regulation of DNA recombination
Species: Canis lupus familiaris
Database: Gene Ontology annotations
Description: Any process that modulates the frequency, rate or extent of DNA recombination, a DNA metabolic process in which a new genotype is formed by reassortment of genes resulting in gene combinations different from those that were present in the parents.
Identifier: GO:0000018
Parent terms: is a regulation of DNA metabolic process
Regulates: regulates DNA recombination
Child terms with annotated genes: regulation of mitotic recombination (3); regulation of reciprocal meiotic recombination (2); regulation of double-strand break repair via homologous recombination (51); regulation of isotype switching (15); negative regulation of DNA recombination (36); positive regulation of DNA recombination (38); regulation of DNA recombination at telomere (2)
Aspect: biological process
Evidence codes: IEA electronic annotation

Genes annotated directly (2):
- RTEL1 (regulator of telomere elongation helicase 1): involved in, IEA
- SMARCAD1 (SWI/SNF-related, matrix-associated actin-dependent regulator of chromatin, subfamily a, containing DEAD/H box 1): involved in, IEA

Further genes annotated to more specific terms (77):
A0A8I3NNQ0, A0A8I3PMJ3, A0A8I3PNY9, ABL1, ATM, BLM, BRD8, CGAS, CREBBP, DMAP1, EP400, EPC2, ERCC2, FANCB, FBH1, FIGNL1, FIRRM, H1-0, H1-3, H1-4, H1-5, HDGFL2, HELB, HMCES, IL4,
ING3, KLHL15, KMT5C, LOC100686099, MAD2L2, MAGEF1, MBTD1, MLH1, MORF4L2, MRGBP, MSH2, MSH3, MSH6, OOEP, PARP1, PARP3, PARPBP, PAXIP1, PELI1, PLK1, POLQ, PPP4C, PPP4R2, PRMT1, RAD50,
RAD51, RADX, RIF1, RMI2, RUVBL1, RUVBL2, SENP3, SETD2, SHLD1, SHLD2, SIRT6, SKP2, SMCHD1, SUPT6H, TERF2, TERF2IP, TEX15, TFRC, TGFB1, TNFSF13, TP53BP1, UBQLN4, VPS72, WRAP53, ZCWPW1,
ZNF365, ZNF467
